Relations of Homo sapiens TAGLN in MSigDB transcription factor motif sets, through Pathway Commons

TAGLN has its expression controlled by ATF3; MAZ; SMAD1; SP1; SRF [PMID 15014501].